Organism: Rattus norvegicus
Source: miEAA, miRBase Cluster precursor

microRNAs (3):
rno-mir-29c-1, rno-mir-3556b-1, rno-mir-29b-2

microRNA set: chr1 38238376 38238991
